# natural killer cell differentiation

Organism: Homo sapiens
Source: Harmonizome dataset GO Biological Process Annotations 2023
Set type: biological process
Association: gene-biological process associations from curated gene annotations
Measurement: association by literature curation

The process in which a relatively unspecialized cell acquires the specialized features of a natural killer cell. (Gene Ontology, GO_0001779)

Genes (8):
PTPRC, NFIL3, TOX, PBX1, RABL3, AXL, KAT7, PIK3CD

Link: http://amigo.geneontology.org/amigo/term/GO_0001779
